Organism: Mus musculus
Source: Mouse Genome Informatics, Mammalian Phenotype annotations of single-gene genotypes

Genes whose perturbation gives this phenotype (8):
- Bmp5 (bone morphogenetic protein 5): Bmp5<se>/Bmp5<se> PMID:5692092; Bmp5<se-Ca>/Bmp5<se-Ca> PMID:5692092
- b2b251Clo: b2b251Clo/b2b251Clo
- Ift27 (intraflagellar transport 27): Ift27<tm1b(EUCOMM)Hmgu>/Ift27<tm1b(EUCOMM)Hmgu> PMID:25446516
- Spp1 (secreted phosphoprotein 1): Spp1<tm1Blh>/Spp1<tm1Blh> PMID:14977630
- b2b227Clo: b2b227Clo/b2b227Clo
- Clec7a (C-type lectin domain family 7, member a): Clec7a<tm1Yiw>/Clec7a<tm1Yiw> PMID:17159982
- Odad2 (outer dynein arm docking complex subunit 2): Odad2<b2b227.1Clo>/Odad2<b2b227.1Clo>
- Tulp4 (TUB like protein 4): Tulp4<tm1a(KOMP)Wtsi>/Tulp4<+> PMID:38115643

Phenotype: lung cyst
presence of one or more abnormal membranous or fluid-filled sacs in the lung
Identifier: MP:0004880
Synonyms: cystic lung; cystic lungs; lung cysts; pulmonary cyst; pulmonary cysts
Parent terms: is a abnormal lung morphology; is a abnormal cyst
